Organism: Rattus norvegicus
Source: Rat Genome Database disease ontology annotations
Further genes annotated only to more specific terms: 8219
Evidence codes: IMP mutant phenotype; ISO sequence orthology; ISS sequence or structural similarity

Genes annotated directly (65):
- Snai1 (snail family transcriptional repressor 1): ISO from CTD PMID:28030816
- Mir494 (microRNA 494): ISO from CTD PMID:28030816
- Mir154 (microRNA 154): ISO from CTD PMID:28030816
- Dync1h1 (dynein cytoplasmic 1 heavy chain 1): ISO from CTD PMID:28030816
- Dnmt3a (DNA methyltransferase 3 alpha): ISO from ClinVar PMID:25741868
- Snai2 (snail family transcriptional repressor 2): ISO from CTD PMID:28030816
- Keap1 (Kelch-like ECH-associated protein 1): ISO from ClinVar PMID:24138990
- Mir337 (microRNA 337): ISO from CTD PMID:28030816
- Zeb2 (zinc finger E-box binding homeobox 2): ISO from CTD PMID:28030816
- Ctr9 (CTR9 component of Paf1/RNA polymerase II complex): ISO from ClinVar PMID:25741868
- Mir136 (microRNA 136): ISO from CTD PMID:28030816
- Camk2n1 (calcium/calmodulin-dependent protein kinase II inhibitor 1): ISO PMID:23569218
- Dio3os (DIO3 opposite strand upstream RNA): ISO from CTD PMID:28030816
- Palb2 (partner and localizer of BRCA2): ISO from ClinVar PMID:25085752
- Mir770 (microRNA 770): ISO from CTD PMID:28030816
- Brca2 (BRCA2, DNA repair associated): ISO from ClinVar PMID:15145354
- Mir381 (microRNA 381): ISO from CTD PMID:28030816
- Brca1 (BRCA1, DNA repair associated): ISO from ClinVar PMID:19491284
- Ctnnb1 (catenin beta 1): ISO PMID:28677753 | disease progression, ISO PMID:29498921
- Tp53 (tumor protein p53): susceptibility, ISO PMID:19286843
- Mir3581 (microRNA 3581): ISO from CTD PMID:28030816
- Xrcc1 (X-ray repair cross complementing 1): susceptibility, ISO PMID:19286843
- Lig4 (DNA ligase 4): ISO from ClinVar PMID:25741868
- Braf (B-Raf proto-oncogene, serine/threonine kinase): IMP PMID:31953036; ISO from CTD PMID:27222248; ISS from MouseDO | onset, ISO PMID:22702340
- Mir382 (microRNA 382): ISO from CTD PMID:28030816
- Tpm3 (tropomyosin 3): ISO PMID:28677753
- Mir377 (microRNA 377): ISO from CTD PMID:28030816
- Lef1 (lymphoid enhancer binding factor 1): ISO PMID:28677753
- Rxrg (retinoid X receptor gamma): ISO PMID:28677753
- Rap1gap (Rap1 GTPase-activating protein): ISO PMID:19066305
- Mir134 (microRNA 134): ISO from CTD PMID:28030816
- Plau (plasminogen activator, urokinase): severity, ISO PMID:22702340
- Mir487b (microRNA 487b): ISO from CTD PMID:28030816
- Brd4 (bromodomain containing 4): ISO PMID:26707881
- Dicer1 (dicer 1 ribonuclease III): ISO from ClinVar PMID:17923214
- Mir411 (microRNA 411): ISO from CTD PMID:28030816
- Cat (catalase): ISO PMID:20204550
- Ppp2r5c (protein phosphatase 2, regulatory subunit B', gamma): ISO from CTD PMID:28030816
- Mir370 (microRNA 370): ISO from CTD PMID:28030816
- Zeb1 (zinc finger E-box binding homeobox 1): ISO from CTD PMID:28030816
- Mir323 (microRNA 323): ISO from CTD PMID:28030816
- Dio3 (iodothyronine deiodinase 3): ISO from CTD PMID:28030816
- Runx3 (RUNX family transcription factor 3): ISO PMID:25520863
- Begain (brain-enriched guanylate kinase-associated): ISO from CTD PMID:28030816
- Mir410 (microRNA 410): ISO from CTD PMID:28030816
- Mir300 (microRNA 300): ISO from CTD PMID:28030816
- Mir412 (microRNA 412): ISO from CTD PMID:28030816
- Mir127 (microRNA 127): ISO from CTD PMID:28030816
- Wdr3 (WD repeat domain 3): susceptibility, ISO PMID:20578902
- Wdr20 (WD repeat domain 20): ISO from CTD PMID:28030816
- Ccdc6 (coiled-coil domain containing 6): ISO from CTD PMID:28030816
- Mir409 (microRNA 409): ISO from CTD PMID:28030816
- Cbx7 (chromobox 7): ISO PMID:18701502
- Mir433 (microRNA 433): ISO from CTD PMID:28030816
- Myc (MYC proto-oncogene, bHLH transcription factor): ISO PMID:28677753
- Mir299a (microRNA 299B): ISO from CTD PMID:28030816
- Cdh1 (cadherin 1): ISO PMID:25520863
- Ccnd1 (cyclin D1): ISO PMID:28677753
- Atm (ATM serine/threonine kinase): susceptibility, ISO PMID:19286843
- Mir431 (microRNA 431): ISO from CTD PMID:28030816
- Ret (ret proto-oncogene): ISO from CTD PMID:28030816
- Wars1 (tryptophanyl-tRNA synthetase 1): ISO from CTD PMID:28030816
- Mir496 (microRNA 496): ISO from CTD PMID:28030816
- Kmt2d (lysine methyltransferase 2D): ISO PMID:32024448
- Nkx2-1 (NK2 homeobox 1): ISO from CTD

Disease: papillary thyroid carcinoma
A differentiated thyroid gland carcinoma that is characterized by the small mushroom shape of the tumor which has a stem attached to the epithelial layer and arises from the follicular cells of the thyroid gland.
Identifier: DOID:3969
Synonyms: familial nonmedullary thyroid cancer; nonmedullary thyroid carcinoma; NONMEDULLARY THYROID CARCINOMA, PAPILLARY; PACT; papillary carcinoma of the thyroid gland; papillary carcinoma of thyroid
Parent terms: is a differentiated high-grade thyroid carcinoma; is a papillary adenocarcinoma
Child terms with annotated genes: Thyroid Cancer, Nonmedullary, 4 (1); Thyroid Carcinoma, Nonmedullary 1 (8243); Thyroid Cancer, Nonmedullary, 5 (1)
